RNA-templated transcription
Dictyostelium discoideum, Gene Ontology annotations

The synthesis of an RNA transcript from an RNA template.

Identifier: GO:0001172
Synonyms: transcription, RNA-dependent; transcription, RNA-templated
Parent terms: is a RNA biosynthetic process; part of gene expression
Aspect: biological process
Evidence codes: IEA electronic annotation

Genes annotated directly (3):
- rrpA (RNA-directed RNA polymerase): involved in, IEA
- rrpB (RNA-directed RNA polymerase): involved in, IEA
- rrpC (RNA-directed RNA polymerase): involved in, IEA
